regulation of B cell apoptotic process
Homo sapiens, miEAA, miRPathDB GO Biological process mature

microRNAs (9):
- hsa-miR-34a-5p
- hsa-miR-22-3p
- hsa-miR-33a-5p
- hsa-miR-503-3p
- hsa-miR-152-3p
- hsa-miR-301a-5p
- hsa-miR-205-5p
- hsa-miR-148a-3p
- hsa-miR-155-5p
